# PIRT

Organism: Homo sapiens
Source: miEAA, NPInter mature

microRNAs (15):
hsa-miR-518e-3p, hsa-miR-526a-5p, hsa-miR-518f-3p, hsa-miR-519b-3p, hsa-miR-522-3p, hsa-miR-378c, hsa-miR-523-3p, hsa-miR-490-3p, hsa-miR-518d-3p, hsa-miR-519c-3p, hsa-miR-520c-3p, hsa-miR-640, hsa-miR-641, hsa-miR-519a-3p, hsa-miR-4290
